Organism: Escherichia coli K-12
Source: Gene Ontology annotations
Aspect: molecular function
Evidence codes: EXP inferred from experiment; IDA direct assay; IEA electronic annotation

Genes annotated directly (1):
- rhaD: enables, EXP PMID:12962479; IDA PMID:4975916; IEA

GO term: rhamnulose-1-phosphate aldolase activity
Catalysis of the reaction: L-rhamnulose 1-phosphate = glycerone phosphate + (S)-lactaldehyde.
Identifier: GO:0008994
Parent terms: is a aldehyde-lyase activity
